Organism: Homo sapiens
Source: ChEA3 tissue library, upper GI
Content: genes co-expressed with the factor in samples of this tissue

Co-expressed genes (300):
AC010677.5, CFAP144P1, PPIAL4A, RPS20P24, POTEB3, AC012671.2, FAM153A, RP11-404O13.4, RP11-420H19.3, RP3-347M6.1, RP11-241F15.10, PLCH1, RP11-306I1.1, CRYBB3, BTG3P1, FCRL1, RPS4XP23, RPS10P20, PRSS54, C19orf25, SPMIP4, FAM238B, CERT1, TNNT3, FAM120B,
CCDC200, ZSCAN18, KIAA0319L, RPL18AP3, CACNA2D3, ARHGAP30, TMEM89, AP000275.65, MFSD2B, C16orf86, PCDHGB9P, WNT5B, RP3-455J7.3, TNFRSF25, LRRC37A7P, ATP6AP1, RP11-401E5.2, TECPR2, EID2, SLC35E2B, LRRC37A9P, POLR3G, IVD, BCORL1, FGFR3,
MYO19, NUP58, PRAMEF14, HDAC10, HERPUD2, TMED8, RTCA, NUDT16, PFN1P8, HAUS7, FAM185BP, CHKB, MOG, BDH1, ACTR6, FBXO42, RYK, SLC25A16, AC018463.5, ANAPC4, ZXDC, GLUD1P2, GCNA, FOXH1, APRT,
TRPV4, TCF24, WAC, MTDH, RPS23P10, NAA80, CMAS, POFUT4, BMP8A, WSB1, ZCCHC2, POLE4, ADM2, ILDR1, POTEH, NCOA6, AC018892.9, UNC5C, ZCRB1, IKZF4, ZDHHC1, RNF121, NMU, DSCR8, ELF2,
AC011380.8, ESPN, PTPRK, NELFB, ZPLD1, TMCC1, ZNF599, CATSPER2P1, TOP6BL, CA1, TMEM161A, RP11-371A22.1, C6orf118, TSC22D2, TBR1, AL136097.1, MKKS, MARCHF3, ANKRD9, CD46P1, ZNF841, DGCR6, HNRNPUL2-BSCL2, FAM220A, ABC13-47656900H15.1,
RINT1, TPT1P8, ECPAS, ATOSB, N4BP3, GAPT, SHTN1, C11orf98, FBXO4, DHRS2, FRG2B, GATA1, SNX9, HACL2, IKBKE, PPP1R16A, ZFAND2B, UPK3BL1, GET4, RP11-687F6.4, CYP11A1, PMS2, SLC35H1, RPSAP45, BTN2A3P,
NPC1, FAM106A, NUP153, SHCBP1L, SYK, PRPF38B, MAP2K7, AC107081.1, GID8, DRC10, HINFP, SORBS3, PGBD5, CCDC186, NAGK, CHST2, MYCBP, ANKAR, HMGN1P8, CACFD1, JRKL, ADAMTSL2, FBXO9, KLHL20, PGAP3,
ERLIN2, SLC25A21, PCM1, KHDC1L, C10orf143, MICALL2, ARHGEF19, ABCC4, MCAT, PLA2G4B, ZNF320, RBM38, TANK, ZNF780B, CTD-3006G17.2, PROCA1, GEMIN7, KCNT1, RP11-360D2.2, ULK4, ACADS, LDHBP1, ANK1, CTSV, TMEM39B,
NATD1, BORCS5, MUC20, PRPF19, IGSF9, TWF1, OR7E37P, SLC22A4, MTCO3P21, VPS33A, PTGR1, MPND, MAP2K3, CFAP74, CCRL2, NAB1, RHBDF2, CAPN12, CNKSR1, PWWP2B, CYP2W1, YTHDF2, JKAMP, GORAB, SOX13,
BORA, MCPH1, DALRD3, ADAMTSL5, MTIF2, OR2AL1P, THAP1, RP11-166B2.1, IMP3, OR5T3, PJVK, MKRN9P, BST1, FGF9, ESRP2, SLC4A1, RP4-706A16.3, XBP1, TXNRD2, NMNAT1, CTB-159G17.4, ENAM, RPL17P25, LY6G5C, GALE,
TNFRSF10A, SIAH2, WNK4, NFYA, ARHGAP24, DSTYK, STX10, PIM2, HEMGN, AC092638.2, FDX1P1, TRABD, RTCB, PPP5C, LMBRD1, UEVLD, RAB36, CELA2A, SMARCD2, C10orf95, NFE2L2, ANKRD20A7P, RPL10P3, RP3-342P20.2, STAG3L3,
RPL23AP53, TIGD6, SCGB2A1, ZNF440, NIPA2, GFRA3, ZNF425, CA2, TOGARAM1, SULF2, CEACAM6, SMG1P2, CYP26A1, GRIP1, CYB5D2, TP73, FLCN, RELB, PPT2, DGKB, DEGS2, KHK, SYCP1, RP11-560B16.5, RP11-801G16.2

Transcription factor: MNX1 (motor neuron and pancreas homeobox 1)
